cell cell contacts abnormal in four cell embryo
Caenorhabditis elegans, WormBase phenotype annotations

Aba, ABp, EMS, or P1 contacts fewer of its sister cells than in control embryos.

Identifier: WBPhenotype:0001126
Parent terms: is a cell cell contacts abnormal early emb

Genes whose perturbation gives this phenotype (35):
- cin-4 (DNA topoisomerase-like protein cin-4): (RNAi) WBPaper00005599
- cyp-31A2 (CYtochrome P450 family): (RNAi) WBPaper00005599
- ddx-23 (putative ATP-dependent RNA helicase DDX23): (RNAi) WBPaper00005599
- dli-1 (Dynein light intermediate chain): (RNAi) WBPaper00005599
- ify-1 (Securin-like protein): (RNAi) WBPaper00005599
- let-99 (Protein let-99): (RNAi) WBPaper00005599
- lig-1 (DNA ligase 1): (RNAi) WBPaper00005599
- lin-5 (Spindle apparatus protein lin-5): (RNAi) WBPaper00005599
- mbk-2 (Dual specificity tyrosine-phosphorylation-regulated kinase mbk-2): (RNAi) WBPaper00005599
- mcm-5 (DNA replication licensing factor mcm-5): (RNAi) WBPaper00005599
- mei-1 (Meiotic spindle formation protein mei-1): (RNAi) WBPaper00005599
- mel-28 (Protein mel-28): (RNAi) WBPaper00005599
- mex-6 (Zinc finger protein mex-6): (RNAi) WBPaper00005599
- mix-1 (Mitotic chromosome and X-chromosome-associated protein mix-1): (RNAi) WBPaper00005599
- npl-4.1 (Nuclear protein localization protein 4 homolog 1): (RNAi) WBPaper00005599
- npl-4.2 (Nuclear protein localization protein 4 homolog 2): (RNAi) WBPaper00005599
- pold-1 (DNA polymerase delta catalytic subunit): (RNAi) WBPaper00005599
- pri-2 (DNA primase large subunit): (RNAi) WBPaper00005599
- prp-38 (Pre-mRNA-splicing factor 38): (RNAi) WBPaper00005599
- puf-3 (PUM-HD domain-containing protein): (RNAi) WBPaper00005599
- ran-1 (GTP-binding nuclear protein ran-1): (RNAi) WBPaper00005599
- ran-3 (Regulator of chromosome condensation): (RNAi) WBPaper00005599
- rfc-1 (Replication factor C subunit 1): (RNAi) WBPaper00005599
- rfc-3 (Replication factor C subunit 3): (RNAi) WBPaper00005599
- rfc-4 (Replication factor C subunit 4): (RNAi) WBPaper00005599
- rnr-1 (Ribonucleoside-diphosphate reductase large subunit): (RNAi) WBPaper00005599
- rpa-1 (putative replication factor A 73 kDa subunit): (RNAi) WBPaper00005599
- rpb-11 (putative DNA-directed RNA polymerase II subunit RPB11): (RNAi) WBPaper00005599
- rsa-1 (Serine/threonine-protein phosphatase 2A regulatory subunit rsa-1): (RNAi) WBPaper00005599
- sart-3 (Spliceosome associated factor 3, U4/U6 recycling protein): (RNAi) WBPaper00005599
- sld-2 (Ribosome biogenesis protein NOP53): (RNAi) WBPaper00005599
- T24C4.5 (DNA primase): (RNAi) WBPaper00005599
- tat-5 (Phospholipid-transporting ATPase;putative phospholipid-transporting ATPase tat-5): (RNAi) WBPaper00040428
- top-2 (DNA topoisomerase 2 top-2): (RNAi) WBPaper00005599
- zyg-11 (Early embryogenesis protein zyg-11): (RNAi) WBPaper00005599
